GO Biological Process 2018
Organism: Danio rerio
Source: FishEnrichr
Each entry lists genes annotated to a Gene Ontology biological process.

## synaptic vesicle cycle (GO:0099504)
Genes: slc17a8, slc17a6b, si:dkey-126h10, clcn3, slc32a1, slc17a7a, slc17a7b, slc17a6a

## regulation of fatty acid metabolic process (GO:0019217)
Genes: pparaa, pparab, ppardb, pparg, pparda

## aspartate family amino acid catabolic process (GO:0009068)
Genes: si:dkey-9i23, got2b, si:ch73-263o4, got2a, tha1, aspg, si:ch211-209a2, sdsl

## glycosphingolipid catabolic process (GO:0046479)
Genes: neu1, neu4, neu3, gla, gba3, naga

## azole transport (GO:0045117)
Genes: slc19a2, slc38a3b, slc35f3a, slc19a3b, slc35f3b, slc25a19, slc38a3a

## energy coupled proton transport, down electrochemical gradient (GO:0015985)
Genes: atp5mc1, atp5f1d, atp5pb, atp5pd, atp5mc3a, atp5mc3b, atp5mg

## protein localization to microtubule cytoskeleton (GO:0072698)
Genes: mapre3a, mapre3b, mapre1a, mapre1b, mapre2

## aminoglycan catabolic process (GO:0006026)
Genes: chia.4, chid1, ovgp1, si:ch211-226m16, ctbs

## glucosamine-containing compound catabolic process (GO:1901072)
Genes: chia.4, chid1, ovgp1, amdhd2, si:ch211-226m16, gnpda2, ctbs, gnpda1

## neurotrophin signaling pathway (GO:0038179)
Genes: ngfa, kidins220a, kidins220b, ntf3, bdnf, ngfb

## presynaptic membrane organization (GO:0097090)
Genes: nlgn4xa, nlgn2b, nlgn3b, nlgn2a, nlgn3a, cel.1, nlgn1, nlgn4xb

## tRNA catabolic process (GO:0016078)
Genes: exosc7, exosc8, exosc9, tent4a, exosc2, exosc3

## nucleotide metabolic process (GO:0009117)
Genes: pnkp, prps1b, prps1a, prpsap1, prpsap2

## tetrahydrobiopterin metabolic process (GO:0046146)
Genes: qdprb.4, gch1, gch2, sprb, qdprb.1, qdpra, qdprb.2, spra

## glucan catabolic process (GO:0009251)
Genes: pygmb, pygma, aglb, pygb, agla, pygl

## cellular polysaccharide catabolic process (GO:0044247)
Genes: pygmb, pygma, manba, aglb, pygb, agla, pygl

## ornithine metabolic process (GO:0006591)
Genes: azin1b, odc1, azin1a, arg2, arg1, asl, otc

## intracellular protein transmembrane transport (GO:0065002)
Genes: srp9, srp72, srp19, sec61a1b, sec61a1a, hyou1, sec61b

## regulation of pseudopodium assembly (GO:0031272)
Genes: cdc42ep5, cdc42ep4a, cdc42ep4b, zgc:154093, cdc42ep1b, cdc42ep1a, cdc42ep2, cdc42ep3

## positive regulation of microtubule motor activity (GO:2000576)
Genes: dnal4a, dnal4b, dynll1, dync1i2b, dync1i2a, dync1i1

## regulation of ATP-dependent microtubule motor activity, plus-end-directed (GO:2000580)
Genes: dnal4a, dnal4b, dynll1, dync1i2b, dync1i2a, dync1i1

## cellular protein complex disassembly (GO:0043624)
Genes: napba, mtrf1, napab, napaa, napbb, abce1, mtrf1l

## phosphatidylethanolamine metabolic process (GO:0046337)
Genes: napepld, chpt1, cept1b, cept1a, selenoi, pisd

## immune response-activating cell surface receptor signaling pathway (GO:0002429)
Genes: c5ar1, si:ch211-137j23, c3ar1, fpr1, si:dkey-42l23, si:ch211-240b21, LOC101885604, si:dkey-117a8

## amino sugar biosynthetic process (GO:0046349)
Genes: uap1l1, pgm3, uap1, gnpnat1, gnpda2, gnpda1

## rRNA-containing ribonucleoprotein complex export from nucleus (GO:0071428)
Genes: npm1a, npm1b, abce1, eif6, rpsa, ran

## cellular response to growth hormone stimulus (GO:0071378)
Genes: ghrb, lepr, smtlb, smtla, gh1, ghra

## telomere organization (GO:0032200)
Genes: rif1, mre11a, rpa1, xrcc5, xrcc6, telo2

## polyamine acetylation (GO:0032917)
Genes: sat1b, sat2a.2, sat2b, sat1a.1, si:dkey-19b23

## carbohydrate biosynthetic process (GO:0016051)
Genes: si:ch73-195i19, LOC100333524, b3galt11, b3galt10.1, LOC100537407, b3galt2, b3galt1b, b3galt1a

## microtubule nucleation by microtubule organizing center (GO:0051418)
Genes: tubgcp3, tubgcp2, nin, si:ch1073-365p7, tubgcp5, tubgcp4

## response to corticotropin-releasing hormone (GO:0043435)
Genes: LOC103911606, nr4a3, nr4a2b, nr4a2a, nr4a1

## purine nucleotide salvage (GO:0032261)
Genes: prtfdc1a, hprt1l, hprt1, prtfdc1b, aprt

## regulation of actin filament length (GO:0030832)
Genes: ssh1b, si:ch211-203d1, brk1, ssh2a, ssh2b, ssh1a

## negative regulation of ion transmembrane transporter activity (GO:0032413)
Genes: nedd4a, hecw2b, hecw1b, hecw2a, nedd4l

## polyol metabolic process (GO:0019751)
Genes: ppip5k2, slc5a3b, impa1, ppip5k1a, ppip5k1b, impa2, slc5a3a

## regulation of synaptic vesicle transport (GO:1902803)
Genes: rims4, rims3, rims2a, rims1b, rims2b

## histone mRNA metabolic process (GO:0008334)
Genes: lsm11, slbp, cpsf3, tent4a, slbp2

## protein exit from endoplasmic reticulum (GO:0032527)
Genes: selenos, erlec1, vcp, os9, zgc:136908

## endoplasmic reticulum to cytosol transport (GO:1903513)
Genes: selenos, erlec1, vcp, os9, zgc:136908

